Organism: Xenopus tropicalis
Source: Gene Ontology annotations
Aspect: biological process
Evidence codes: IBA biological aspect of ancestor

Genes annotated directly (1):
- ptx3 (pentraxin 3): involved in, IBA

GO term: host-mediated suppression of viral proces
A process in which a host organism interferes with, inhibits or disrupts a process being mediated by a virus with which it is infected.
Identifier: GO:0044793
Synonyms: negative regulation by host of viral process
Parent terms: is a host-mediated perturbation of viral process
